GO term: primary methylamine oxidase activity
Species: Candida albicans SC5314
Database: Gene Ontology annotations
Description: Catalysis of the reaction: a primary methyl amine + H2O + O2 = an aldehyde + H2O2 + NH4+.
Identifier: GO:0008131
Synonyms: primary-amine:oxygen oxidoreductase (deaminating) activity
Parent terms: is a monoamine oxidase activity
Child terms with annotated genes: D-amino-acid oxidase activity (3)
Aspect: molecular function
Evidence codes: IBA biological aspect of ancestor; IEA electronic annotation

Genes annotated directly (2):
- AMO1 (Amo1p): enables, IEA; IBA
- AMO2 (Amo2p): enables, IEA; IBA

Further genes annotated to more specific terms (3):
DAO1, DAO2, IFG3
